Organism: Candida albicans SC5314
Source: Gene Ontology annotations
Aspect: biological process
Evidence codes: IBA biological aspect of ancestor; IEA electronic annotation; IGI genetic interaction; IMP mutant phenotype

Genes annotated directly (7):
- QCE1: acts upstream of or within, IMP PMID:38592962
- NUO2 (Nuo2p): acts upstream of or within, IMP PMID:38592962
- NDH51 (Ndh51p): acts upstream of or within, IMP PMID:38592962
- CDC14 (phosphoprotein phosphatase): acts upstream of or within, IGI with SGD:S000001924 PMID:11427967
- YCS4 (condensin subunit): acts upstream of or within, IEA
- RAD54 (DNA-dependent ATPase): acts upstream of or within, IMP PMID:21951709
- NUO1 (Nuo1p): acts upstream of or within, IMP PMID:38592962

Genes annotated directly: involved in, IBA (10):
BAS1, TUB4, SPC97, CAALFM_C106630WA, TUB2, TUB1, PPH21, SPC98, SKP1, CAALFM_C205640WA

Further genes annotated to more specific terms (198):
ACC1, APC1, ARP3, ASE1, ASK1, BFA1, BMH1, BNI1, BNR1, BRN1, BUB1, BUB2, BUB3, BUD2, BUD31, BUD5, CAALFM_C104200CA, CAALFM_C105800CA, CAALFM_C106700WA, CAALFM_C107360WA, CAALFM_C107490CA, CAALFM_C111250WA, CAALFM_C112660WA, CAALFM_C200790CA, CAALFM_C205220CA,
CAALFM_C207530CA, CAALFM_C208380CA, CAALFM_C208960CA, CAALFM_C300830CA, CAALFM_C303830WA, CAALFM_C304740CA, CAALFM_C305010CA, CAALFM_C306810WA, CAALFM_C400460CA, CAALFM_C401950WA, CAALFM_C402700WA, CAALFM_C405340WA, CAALFM_C407080CA, CAALFM_C407220CA, CAALFM_C503370CA, CAALFM_C504890CA, CAALFM_C505350WA, CAALFM_C600260WA, CAALFM_C600540WA, CAALFM_C600770CA, CAALFM_C602640CA, CAALFM_C604120CA, CAALFM_C702220CA, CAALFM_C702780WA, CAALFM_CR01070WA,
CAALFM_CR01180WA, CAALFM_CR02680WA, CAALFM_CR02770CA, CAALFM_CR03340CA, CAALFM_CR04020CA, CAALFM_CR06920WA, CAALFM_CR07220CA, CAC2, CCN1, CDC11, CDC15, CDC23, CDC27, CDC28, CDC4, CDC45, CDC48, CDC5, CDC54, CDC6, CDC7, CDH1, CHT3, CLB2, CLB4,
CLN3, CMD1, COF1, CRZ1, CSE4, CSM1, DAD1, DAD2, DAD3, DAD4, DAM1, DBF2, DDC1, DNA2, DPB2, DUN1, DUO1, DYN1, EIP1, EPT1, ESP1, FAS2, GCN1, GCN2, GIN1,
GIN4, GLE2, GRR1, GSC1, HHT1, HHT2, HHT21, HIR1, HOF1, HSK3, HSL1, HTA1, IML3, INT1, IPL1, IQG1, KAR3, KAR9, KIN2, KIN3, KIP1, KIP3, KSP1, MAD2, MBP1,
MCM2, MCM3, MCM6, MEA1, MEC1, MEC3, MIH1, MLC1, MPS1, MRE11, MSB2, MTW1, MYO1, MYO2, MYO5, MZT1, NIP100, NSL1, NUF2, ORC1, ORC5, PIF1, POL1, POL2, POL3,
POL30, PRI2, PRR2, PSF1, PSF2, PSF3, PTK2, RAD50, RAD51, RAD52, RAD53, RAX2, RFA1, RFC2, RGD1, RPN10, RRD1, RSR1, RVS161, SCP1, SEC15, SEP7, SGO1, SHA3, SHP1,
SIT4, SLA2, SMC4, SMT3, SPA2, SPC19, SPC34, SPR28, SPT23, STU2, SWE1, SWI4, SWI6, TEL1, TEM1, TOP2, TPD3, TPM2, VIP1, VPS4, WAL1, YCG1, YPT31

GO term: mitotic cell cycle
Progression through the phases of the mitotic cell cycle, the most common eukaryotic cell cycle, which canonically comprises four successive phases called G1, S, G2, and M and includes replication of the genome and the subsequent segregation of chromosomes into daughter cells. In some variant cell cycles nuclear replication or nuclear division may not be followed by cell division, or G1 and G2 phases may be absent.
Identifier: GO:0000278
Parent terms: is a cell cycle
Child terms with annotated genes: mitotic cell cycle process (208)
